Gene list: superpathway of purine nucleotide salvage
Species: Homo sapiens
Database: Harmonizome dataset HumanCyc Pathways
Link: http://humancyc.org/HUMAN/NEW-IMAGE?type=PATHWAY&object=PWY66-409
Set type: pathway
Association: protein-pathway associations from curated pathways
Measurement: association by literature curation

Genes (39):
- NME5 (NME/NM23 family member 5)
- ADSS1 (adenylosuccinate synthase 1)
- ADA (adenosine deaminase)
- NME7 (NME/NM23 family member 7)
- RRM2B (ribonucleotide reductase regulatory TP53 inducible subunit M2B)
- AK5 (adenylate kinase 5)
- AK1 (adenylate kinase 1)
- ATP5MF (ATP synthase membrane subunit f)
- GUK1 (guanylate kinase 1)
- ATP5MG (ATP synthase membrane subunit g)
- ATP5F1E (ATP synthase F1 subunit epsilon)
- ATP5ME (ATP synthase membrane subunit e)
- NME1 (NME/NM23 nucleoside diphosphate kinase 1)
- DMAC2L (distal membrane arm assembly component 2 like)
- HPRT1 (hypoxanthine phosphoribosyltransferase 1)
- ADK (adenosine kinase)
- ATP5MGL (ATP synthase membrane subunit g like)
- RRM2 (ribonucleotide reductase regulatory subunit M2)
- ATP5PD (ATP synthase peripheral stalk subunit d)
- PNP (purine nucleoside phosphorylase)
- GMPS (guanosine monophosphate synthase)
- IMPDH1 (inosine monophosphate dehydrogenase 1)
- NME4 (NME/NM23 nucleoside diphosphate kinase 4)
- NME6 (NME/NM23 nucleoside diphosphate kinase 6)
- ATP5F1A (ATP synthase F1 subunit alpha)
- AK7 (adenylate kinase 7)
- AK2 (adenylate kinase 2)
- RRM1 (ribonucleotide reductase catalytic subunit M1)
- ATP5F1C (ATP synthase F1 subunit gamma)
- AK8 (adenylate kinase 8)
- ATP5F1B (ATP synthase F1 subunit beta)
- ADSS2 (adenylosuccinate synthase 2)
- AK3 (adenylate kinase 3)
- APRT (adenine phosphoribosyltransferase)
- ATP5F1D (ATP synthase F1 subunit delta)
- ATP5PB (ATP synthase peripheral stalk-membrane subunit b)
- ADSL (adenylosuccinate lyase)
- NME3 (NME/NM23 nucleoside diphosphate kinase 3)
- IMPDH2 (inosine monophosphate dehydrogenase 2)
